# adaptor

Organism: Homo sapiens
Source: Harmonizome dataset GeneRIF Biological Term Annotations
Set type: biological term
Association: gene-biological term associations from literature-supported statements describing functions of genes
Measurement: association by literature curation

Genes (401):
ABCA1, ABL1, ABTB1, ACBD3, ACVR1B, ADAM12, AGAP1, AGFG1, AJAP1, AKT1, ALG2, ALYREF, ANTXR1, AP1AR, AP1G1, AP1M1, AP1M2, AP2M1, AP3B1, AP3D1, AP3M1, APBA3, APOE, APP, APPL1,
ARF1, ARF6, ARHGAP1, ARRB1, ARRB2, ATAD3A, ATAD3B, ATCAY, ATM, ATP6V1H, ATR, BABAM1, BACE1, BARD1, BAX, BCAR1, BCL10, BCR, BECN1, BIRC2, BIRC3, BRCA1, BTRC, CALR, CARD9,
CASP1, CBL, CBX3, CBX5, CCDC88A, CD247, CD274, CD28, CD2AP, CD36, CD40LG, CD59, CD6, CD63, CD84, CDH1, CFLAR, CFTR, CHEK1, CLEC4D, CLEC6A, CLINT1, CNOT8, CRK, CRKL,
CSK, CSNK2A1, CTNNB1, CTSZ, CUL1, CUL3, CUL4A, CXCR3, DAB1, DAB2, DAXX, DAZAP2, DCAF1, DDB1, DDX3X, DLC1, DNM2, DNM3, DOK1, DPF2, DVL2, DYNLL1, E2F4, ECPAS, ECSIT,
EFNB1, EGF, EGFR, EGLN1, EIF2AK2, ENKUR, EPHA2, EPS8, ESR1, ESR2, ETV5, F2R, FADD, FANCF, FAS, FASLG, FBXO3, FCER1A, FCER1G, FCGR2A, FCGR3B, FCMR, FEZ1, FGA, FHL2,
FKBP1A, FKBP8, FLNA, FMR1, FN1, FURIN, FYTTD1, GAB1, GBF1, GCC2, GGA1, GORASP2, GRAP, GRAP2, GRB10, GRB14, GRB2, GULP1, HCST, HDAC4, HDAC5, HGS, HOPX, HRG, HSH2D,
HULC, IFI16, IFNGR1, IGF1R, IGF2BP1, IKBKB, IKBKE, IKBKG, IL11, IL17A, IL17RB, IL1B, IL2, ILK, IRAK1, IRF3, ITGAL, ITGB2, ITSN1, ITSN2, JUN, KBTBD13, KCNH2, KCTD5, KEAP1,
KHDRBS1, KIAA0319, KIF13A, KIF3C, KIF5C, KIR3DL1, KIRREL1, KLHL3, KLRK1, KPNA1, KPNA4, KRIT1, L1CAM, LAD1, LAT, LCK, LCP2, LDLR, LDLRAP1, LIME1, LITAF, LMNA, LRP1, LRP8, LUZP4,
LY6G6F, MAP1LC3A, MAP3K2, MAPK7, MAPK8, MARK2, MAVS, MCL1, MCM7, MDM2, MET, MIR155, MIR365A, MMP14, MORF4L1, MST1R, MTOR, MYBPC1, MYD88, MYO5A, MYO5B, NBN, NCK1, NCK2, NCOA3,
NCOR1, NDFIP2, NEDD4, NEDD9, NFKB1, NFKBIA, NFX1, NGFR, NHERF1, NLRC3, NLRP3, NOS1AP, NPHS1, NTRK1, NXF1, OPTN, P2RY12, PACSIN1, PAK1, PAK3, PALM3, PARD3, PARVA, PDCD10, PDCD6IP,
PDIA3, PELP1, PGRMC1, PI4KB, PICALM, PIK3C3, PIK3CG, PIK3R1, PIP5K1C, PLCG1, PMEL, POC1A, POC1B, PRDX2, PRKCA, PRMT5, PRTN3, PSIP1, PSTPIP1, PTBP1, PTH1R, PTK2, PTPN1, PTPN11, PTPN22,
PTPRA, PTPRC, PTPRO, PYCARD, RAB27A, RAB39A, RAB43, RAB8A, RACK1, RAD50, RAI1, RAP1A, RBCK1, RELB, RELN, REPS1, RET, RHOT1, RHOU, RIGI, RIPK1, RNF111, RPS6KA4, RUFY1, SAMHD1,
SARM1, SCNN1A, SCNN1B, SCNN1G, SDCBP, SGIP1, SH2B3, SH2D1A, SH2D2A, SH3BP2, SH3KBP1, SHC1, SHC3, SHC4, SIGIRR, SIRT1, SKAP2, SKP1, SLA, SMAD7, SMARCA2, SMC1A, SMURF1, SMURF2, SNX17,
SNX27, SORBS2, SOS1, SPART, SPOP, SPRTN, SPTBN1, SQSTM1, SRC, STAB1, STAM, STAMBPL1, STAT1, STING1, STK11, STK25, STK26, STRADA, SUZ12, SYK, TADA2A, TADA3, TANK, TBC1D17, TBK1,
TERT, TGFB1, TICAM1, TICAM2, TIMM8A, TLN1, TLR1, TLR2, TLR3, TLR4, TLR5, TLR7, TLR9, TOMM70, TP53, TP53BP1, TRA, TRADD, TRAF3IP2, TRAF6, TRAK2, TREX1, TRIP10, TRIP6, TRPV4,
TRRAP, TSG101, TTC1, TYROBP, U2AF2, UBR5, UBXN6, VAMP7, VAV1, VCP, VHL, VIPR1, VLDLR, VPS41, VPS4B, VTI1B, WDR77, WNK4, WNT1, WWP2, XPA, XPO1, XPO7, YWHAG, ZAP70,
ZBP1
